Organism: Homo sapiens
Source: miEAA, GO Annotations indirect mature

microRNAs (126):
hsa-miR-1-3p hsa-miR-1-5p hsa-miR-101-3p hsa-miR-101-5p hsa-miR-106a-5p hsa-miR-106b-5p hsa-miR-107 hsa-miR-1252-3p hsa-miR-125a-3p hsa-miR-125a-5p hsa-miR-126-3p hsa-miR-126-5p hsa-miR-1277-5p hsa-miR-1293 hsa-miR-133a-3p hsa-miR-134-5p hsa-miR-140-5p hsa-miR-141-5p hsa-miR-145-5p hsa-miR-147a hsa-miR-150-5p hsa-miR-15a-5p hsa-miR-15b-5p hsa-miR-16-1-3p hsa-miR-16-5p
hsa-miR-17-5p hsa-miR-181a-5p hsa-miR-185-5p hsa-miR-186-5p hsa-miR-195-5p hsa-miR-199a-3p hsa-miR-199a-5p hsa-miR-200b-3p hsa-miR-200c-3p hsa-miR-203a-3p hsa-miR-205-3p hsa-miR-205-5p hsa-miR-206 hsa-miR-20a-5p hsa-miR-20b-5p hsa-miR-21-5p hsa-miR-296-5p hsa-miR-297 hsa-miR-299-3p hsa-miR-29a-3p hsa-miR-29b-3p hsa-miR-29c-3p hsa-miR-302d-3p hsa-miR-3126-5p hsa-miR-3163
hsa-miR-320a-3p hsa-miR-329-3p hsa-miR-330-3p hsa-miR-335-5p hsa-miR-34a-5p hsa-miR-34b-3p hsa-miR-361-5p hsa-miR-362-3p hsa-miR-363-5p hsa-miR-3646 hsa-miR-3662 hsa-miR-369-3p hsa-miR-372-3p hsa-miR-373-3p hsa-miR-374a-5p hsa-miR-374b-3p hsa-miR-374b-5p hsa-miR-378a-3p hsa-miR-383-5p hsa-miR-3924 hsa-miR-3941 hsa-miR-410-3p hsa-miR-423-3p hsa-miR-424-5p hsa-miR-4263
hsa-miR-429 hsa-miR-4483 hsa-miR-4497 hsa-miR-451b hsa-miR-4524a-5p hsa-miR-4524b-5p hsa-miR-4719 hsa-miR-4735-5p hsa-miR-4789-5p hsa-miR-495-3p hsa-miR-497-5p hsa-miR-503-5p hsa-miR-504-5p hsa-miR-5193 hsa-miR-520g-3p hsa-miR-520h hsa-miR-567 hsa-miR-568 hsa-miR-5682 hsa-miR-5688 hsa-miR-5692a hsa-miR-5692b hsa-miR-5692c hsa-miR-5694 hsa-miR-576-5p
hsa-miR-598-5p hsa-miR-603 hsa-miR-646 hsa-miR-660-3p hsa-miR-670-5p hsa-miR-6745 hsa-miR-6748-5p hsa-miR-6756-5p hsa-miR-6759-5p hsa-miR-6766-5p hsa-miR-6769a-5p hsa-miR-6769b-5p hsa-miR-6793-5p hsa-miR-6838-5p hsa-miR-6870-3p hsa-miR-6871-3p hsa-miR-6873-5p hsa-miR-6875-5p hsa-miR-7-1-3p hsa-miR-7-2-3p hsa-miR-718 hsa-miR-8485 hsa-miR-9-5p hsa-miR-93-5p hsa-miR-942-3p
hsa-miR-95-5p

microRNA set: regulation of nitric oxide mediated signal transduction (GO:0010749)
